Organism: Schizosaccharomyces pombe
Source: PomBase single-locus phenotype annotations

Genes whose perturbation gives this phenotype (2):
- mas5 (DNAJ domain-containing protein Mas5): mas5delta (deletion, microscopy) PMID:24146635
- ssa2 (heat shock protein Ssa2): ssa2delta (deletion, microscopy) PMID:24146635

Phenotype: abnormal maintenance of protein location at growing cell tip
A cell phenotype observed in the vegetative growth phase of the life cycle in which a protein is localized to the growing cell tip, but then remains there for a longer or shorter time than normal.
Identifier: FYPO:0003157
Synonyms: abnormal maintenance of protein localization at growing cell tip; abnormal maintenance of protein location at growing cell end; abnormal maintenance of protein location at growing cell tip during vegetative growth; unstable protein localisation to growing cell tip; unstable protein localization to growing cell tip
Parent terms: is a abnormal maintenance of protein location at cell tip during vegetative growth
